Organism: Homo sapiens
Source: Harmonizome dataset TISSUES Text-mining Tissue Protein Expression Evidence Scores
Set type: tissue
Association: protein-tissue associations from automated text-mining of biomedical literature
Measurement: association by text-mining

Genes (544):
LCT, SI, HAMP, NPC1L1, HEPH, SLC11A2, ALPI, ANPEP, ABCG5, SLC40A1, ABCG8, SLC2A2, ALPG, ALPL, ALPP, HFE, MTTP, APOB, CYBRD1, GOT2, SLC39A4, FABP6, ST8SIA2, CALCOCO2, DNAH8,
TF, CYP3A4, TFRC, S100G, MYO1A, HJV, DPP4, TFR2, MYO5B, MUC2, FABP2, CDX2, SLC2A5, LAP3, LPA, STX2, TREH, ABCC2, SLC39A5, APOA4, CFTR, ABCC3, CD79A, SLC15A1, FABP1,
GLS, ABCB1, RBP2, FTH1, SLC6A19, CDX1, FTL, CBLIF, SLC30A4, CP, GLS2, SCARB1, LTF, SLC10A2, SLC27A4, SLC5A11, DGAT1, TFF3, ATP7A, ABCA1, IL1B, SLC30A1, GCG, ODC1, TLR4,
PYY, NR1H4, HNF1A, INS, TJP1, STX1A, SLC60A2, TMPRSS15, SLC51B, OCLN, CDH1, APOA1, ABCG2, SLC1A5, SLC39A1, VIP, SLC46A1, SLC51A, RBP1, PNLIP, PPIG, TNF, BAX, CALM3, CALM2,
CALM1, TCN2, MUC12, SLC26A3, GUCY2C, VDR, ALB, SAR1B, MUC3A, ASL, PDZK1, CD36, MOGAT2, LGR5, SLC5A1, IL6, SLC26A6, ERN2, SACK1H, GNAT3, DGAT2, RNF112, CASP3, APC, MUC17,
EXOSC1, EFR3B, CEL, SLC30A5, GATA4, LYZ, TAP1, PLS1, GATA5, SOAT2, SCARB2, CLDN4, MGAM, TTC7A, NEUROG3, FCGRT, NOD2, APOC3, TICAM2, STX3, NPR1, ASS1, TLR5, OTC, ELF3,
CD4, TMPRSS6, CALB1, SAA1, EGFR, SLCO1B1, SLCO2B1, ENPEP, SST, IGF1, SLC39A14, NHERF2, NHERF1, SREBF2, EZR, SORBS2, SSUH2, TGFB1, ANXA2, MYO1B, ACSL5, SLC22A1, LEP, ITLN1, ISX,
SLC9A3, PCNA, OAT, CBL, CXCL8, EEA1, VAMP7, TRPV6, ANXA13, DZIP1L, LGALS4, RNASEH2A, SLC6A4, OVCH1, PYCR1, CSN1S1, BBS2, HNF4A, SLFN12, GATA6, CCK, PIGR, MYO6, CLDN7, SLC23A1,
SLC36A1, HNF1B, HMGCR, PPARG, ABCB11, PPARA, ATOH1, G6PC1, DNTT, SLC34A2, EIF2A, ADGRD1, SOD2, MRPS7, GGT1, GOSR1, ABCB4, DCHS2, SLC2A7, TCN1, PTGS2, SLCO1B3, NOTCH1, RAB11A, ATOX1,
TRPV5, MUC5B, IL15, SLC16A10, MYO7B, SAP30L, CUBN, RPSA, PPARGC1B, AKT1, SLC3A1, ARFRP1, RDH11, SLC39A8, NFKBIA, GANAB, FASLG, CLPX, ANGPT4, CLDN1, PCSK9, NOS2, GAST, HLA-DRB1, CLPP,
NR5A2, NR1H3, ATP7B, CSHL1, LMBR1L, HK1, FAM3D, GLP2R, CHGA, APOBEC1, GSTA1, GCC2, SLC28A2, HTR3E, SKIC3, GRP, TGM2, AMY2A, IL11, LPAR5, OGDH, CCL20, SLC13A2, CLDN15, CDHR2,
EID2B, SPINT2, DEFA6, SNX1, CDKN1A, CSTL1, SLC6A14, REG1B, SNX18, PDIA3, B3GAT2, LGALS2, MMP26, CAT, CD44, SLC25A16, TMBIM4, SRC, PCSK5, SLC5A4, KRT18, MGAT1, SPINK4, SLC25A15, FN1,
FFAR2, ACTG1, SDC1, GCC1, CLK1, KRT8, PTH, NDFIP2, ARG2, DEFB4A, SLC7A8, MYLK, GANC, MYD88, ABCC11, JUN, CLCA2, ARHGEF4, KLF4, GLB1, VNN1, NTS, NR1I2, ZG16, ICAM1,
KCNMA1, B4GALT4, DECR1, RAB8A, SLC35A2, GSTA2, CCND1, APOE, KCNJ15, TNFRSF1A, HIBCH, SPDEF, DNM2, TLR2, MEP1A, LIN54, SULT1A2, TSPO, ABCC1, LDLR, UGT1A1, GSTA3, UBQLN3, F2RL1, HSPA4,
TJP3, ABCC12, PKLR, YAP1, GSTA4, SULT1B1, PRODH, CA2, ACTB, CAB39, PARD3B, ALG6, ABCC4, FURIN, LALBA, DDI2, SULT4A1, SGK1, PRNP, CTSC, MUC13, TMF1, VIL1, CLPS, MOGAT3,
KHK, GP2, ACP3, TAC1, MMUT, GPX4, MPO, STAT1, CLCA1, ANGPTL4, SDR9C7, ABCC6, MUC4, CLDN8, SREBF1, ARPP21, CYP1A1, ANKS1B, PKM, UGT1A7, ATP8B1, MICA, SH3BP5, HLA-B, EPO,
FOS, UGT1A8, TP53, PDX1, INSR, CXCL5, GPX5, MME, UGT1A10, LY96, SLC28A1, GNA13, FOXP3, IHH, SLC10A1, SGK3, ATP1A4, MMP28, SIGIRR, MTOR, GPX1, NAXE, OLFM4, HTR3A, ACE2,
TMEM38A, ABCC13, MAPK14, MKI67, CCT7, WNT3A, HMGB1, PLCB2, SLC22A5, RCCD1, SLC1A4, CWC15, GADD45GIP1, RFX6, NPC2, SLC5A12, CALR, SCGB2A1, TBK1, TRAC, IGF2, RPLP1, USH1C, MMP7, CDC42,
H4C15, H4C1, H4C4, H4C9, H4C3, H4C8, H4C6, H4C2, H4C5, H4C12, H4C11, H4C14, H4C13, SULT1C2, H4C16, SAP30, SULT1A1, IDH2, SLC2A1, STC1, ATP11A, TLR9, SERPINA1, SDK1, MAPK8,
NAALADL1, C3, RGMB, PCSK7, HSPA1A, MDH2, GSR, ACTA1, ITGB1, TOLLIP, GIP, ABCC5, FOLR1, RPGR, PITRM1, ITGAE, EIF2AK3, BLK, DEFA5, ANXA5, UBE2D1, HIBADH, CYP7A1, GLP1R, PRF1,
PLIN3, FADS1, KRT20, ANXA4, NR3C1, PRB2, COG8, ABCG1, CHMP4B, ABCB9, MUC6, LEPR, NUCB1, CA7, CXADR, CLEC7A, PAWR, GOSR2, PLA2G1B, IDH3G, CPS1, STAT3, COX17, GAA, KLRC3,
UGT1A5, MLN, ACBD3, GPT2, UGT1A4, PARP1, STOM, CASP8, P4HB, SLC22A13, GLUL, NDFIP1, NAALAD2, GRIP1, SLC34A1, IDH3A, ADHFE1, ROR2, CYP2C9

Gene set: enterocyte
Cell of the intestinal epithelium. (BRENDA Tissue and Enzyme Source Ontology, BTO_0000398)
